Lef1 (lymphoid enhancer binding factor 1)
Mus musculus, DoRothEA

Confidence scale: A (highest, curated) to E (lowest, predicted from motifs or co-expression)

Confidence A, negative mode of regulation (3):
Cd1d1, Cd1d2, Dsp

Confidence A, positive mode of regulation (20):
Ar, Birc5, Ccl7, Ccnd1, Cdx1, Cldn2, Ctnnb1, Dct, Eda, Elane, Mitf, Mmp7, Myc, Mycbp, Nrcam, Nt5e, Rag2, Snai2, T, Tcf3
